Organism: Homo sapiens
Source: Harmonizome dataset ENCODE Transcription Factor Binding Site Profiles
Set type: transcription factor binding site profile
Association: gene-transcription factor binding site profile associations by binding of transcription factor near transcription start site of gene in cell line
Measurement: transcription factor DNA-binding by ChIP-seq

Genes (552):
PSMB6, DEPP1, THAP5, GADD45B, USP21, MIR4680, SNORD15B, TREX1, DDIT4, MFHAS1, SNORD117, AMOTL2, MIR22, MIR1914, MIR3064, C8orf44, RHOB, SNORA57, SURF6, TPD52L1, SFPQ, ZBTB20-AS1, HCFC1R1, CLDND1, MIR181B2,
YOD1, EEF2, SNORA68, MIR29B1, FOXL2, MIR23AHG, SLC38A7, GDF15, UBQLN2, ZNF772, ZNF626, TUBB4B, SNORD73A, OR9G9, MIR1292, BIRC3, NAGK, BAHCC1, GSTT2B, MAB21L2, ACHE, IER5L, ZNF200, LOC646862, RASGEF1C,
MIR379, HNRNPK, CD24, BCL3, SNORA53, SNX16, MIR181A2, RNASEH2C, SCARNA27, MIR503, GUK1, TRAPPC14, PTBP1, FZD1, ZRANB1, SNORA62, BZW1, CITED2, LRATD2, LYN, SNORD2, METTL27, CNNM2, FOXL2NB, LOC100289361,
NIM1K, C1orf226, FBXL5, DSE, CENPB, SNORD22, EBNA1BP2, VIM, ADAM32, LRP2, CELSR1, SCD, MIR4684, GSTP1, MIR3193, CCN2, MIR4647, HACL1, RO60, SNORA17B, SNORA31, RPL12, NAXE, MIR92A1, MAN2C1,
INAFM1, TMX1, EGR1, DNAJB5, CDC40, CDK13, RPL37A, ZNF354C, MIR4649, SNORD72, MIR4740, HOXA9, TRIM28, BTD, STBD1, MUTYH, MIR636, H1-2, RFX5, PPP1R15A, RIN1, PSMB4, RPL8, WASF1, MIR4653,
STUB1, FTL, CTDSPL, CCN1, SPACA6, SNORA71A, NR1H2, MAP3K10, ZNF302, SNORD86, KHNYN, PRDM14, ATP1A1, SDSL, NLK, THBS3, ACTB, SNORD37, ARRB1, NFKBIA, CD27, SNORD110, EZR, FBRS, SNORA51,
MIR19B1, SNORD88B, ABHD18, ZMYND19, KRT10-AS1, ZNF436-AS1, CROCCP2, PCBP1, AP4M1, PABPN1, SRSF6, MIR19A, H3C6, DNAJB2, LENG9, RPL18A, SNORA33, SNORA71C, ADAMTS20, ZNF132, SNORA71B, LOC100130357, SERINC4, ZNF281, MIR299,
FBXL14, MIR1260B, EXOSC6, DCBLD2, SEPHS2, MIR20A, ENDOV, HSF2, PRR22, TMEM14EP, PLK2, ANKRD30BL, ZNF581, HOXA5, BCKDK, FZD2, HAPSTR1, MIR26B, RBM15B, CALR, SNORA13, CDC27, PNMA8A, MIPEP, SLC25A5-AS1,
RPL34, ACTG1, DNAJB9, LOC148413, RILP, ELAC2, TIPIN, TSPYL5, SNORD20, LIF, TNFRSF12A, RPS13, CCDC71, SNORA5C, MIR3648-1, MYL6, PCDHGB8P, PLOD3, ZKSCAN7, UBC, SKI, UROD, KIRREL1, ZNF485, SNORD52,
CSKMT, TOE1, SLMO2-ATP5E, RAE1, SYCE1L, MIR451B, ZNF414, TBC1D3F, UBE3C, PTGER4, SNORA5A, PURB, SNORD38A, MIR4683, MIR4743, TMED8, SNORD38B, HLCS, SNORD56, ZNF787, SNORD83B, IER3, BRICD5, MIR424, PIM1,
GPR52, UCHL5, LAG3, SNORA63, IRF2BP2, LAMB1, LCOR, ZNF558, MFSD11, SCYL1, WWC1, SNORD49A, IFITM3, SNORD35A, THBS1, MIR24-2, TAF7, FBXW5, SOX7, BTG1, ZNF649, ATF4, IFITM1, SOCS3, TPM1,
EIF1, PRKD3, PABPC4L, ZNF595, BCL2L1, CAPN9, MIR29A, SNORD65, TUBA1B, IL20RB, ACTBL2, FOS, SIX3, EIF5, EIF4A2, SLC35B2, RGS2, VCAN, UBXN1, ZNHIT1, MIR3130-1, DDAH2, SNORD19, FADD, TBC1D3,
HLA-E, MIR4659B, SLIRP-OT1, SNORD12C, JUND, SNORD82, BEND3, RPL13AP6, ID1, WDR97, CREBZF, SNORD46, LOC642236, DDX56, SNORD12B, SNORD88A, MIR4695, C1orf122, MIR4745, JUN, H3-3B, MIR641, LINC02872, ADORA1, RMI1,
WNK1, PLIN2, MIR663B, KRT8, ZNF300, ZYX, CDC20, RBM24, TIMM13, GPAA1, MIR3926-1, DYNLT4, RPS9, SLC50A1, ID3, MIR1469, MTSS1, RPS19, SDHAF3, MARCKSL1, CNTF, SRSF5, LRRTM1, CXCL1, AKT2,
RPS12, ZUP1, MFSD8, MIR411, ATXN7L3, SNORD101, SNORD32A, PEX12, MIF, TOX, TSPYL1, MIR150, RBP1, C8orf33, ZNF644, SNORD83A, SLC25A5, MIR138-1, EXT1, SMAGP, SLC38A2, HYPK, SNORA27, MIR647, HNRNPAB,
RAVER1, SERBP1, SNORA50C, SRSF2, CSAD, SNORD34, KRT18, SNORD31, U2SURP, SECISBP2, SNORA5B, MIR3130-2, NMRAL2P, RYK, KLHL8, CNTN5, PSMC5, SNORD57, PHLDA1, SNORA9, GRAMD2A, FLJ36000, ADAMTS13, PLAU, MIR23A,
KBTBD6, CFAP57, MIR18A, MIR663A, AGAP3, MIR1282, CCNG1, RPL37, UBA52, MIR4732, EBLN2, NRF1, CDC42EP1, MIR3620, PRPH, NACA, SLC30A9, SNORD49B, CDKN2AIP, IRS1, KCNJ3, BICDL3P, SMIM15, RSAD1, WEE1,
SNORD33, C8orf44-SGK3, LOC100128531, TRHDE, LOC100289511, TXNIP, MIR4273, PCBP1-AS1, GPC5, RHOT2, MLLT10P1, PPDPF, POU3F3, LEAP2, MIR4659A, SAMD15, TSTD1, MIR451A, ARF6, MIR17, AMIGO2, DNAAF11, LANCL2, BHLHE40, YRDC,
NOP56, PSMD7, KDM6B, RPS11, ZNF205, NPPA-AS1, LINC00273, DNAJB14, XRN1, ZFP36L2, AOC2, PCOTH, B3GALT4, SNORA4, ZNF740, BRD1, MIR4658, RTL6, MIRLET7E, SNORD60, SNORA17A, ATXN7L3B, TOMM22, ITPRIPL2, SNORD88C,
SNORA75, KAT5, VCPIP1, ARHGAP29, CBLN3, PMS2CL, MIR4667, SMIM7, SNHG29, DUSP1, METTL24, ADCY3, LAT, SNORD104, FZD7, MAF1, SOWAHB, TRAF7, HOXD10, SNORD139, SNORA28, ARL4D, EEF1A1, MIR3926-2, SNORD12,
TMEM178A, FZD8, ITGB8, SNORD35B, SMIM3, ZNF718, SNORA81, TMSB10, MIR5047, LOC100505658, SNORD116-1, ZNF397, MIR3940, OR9G1, MIR125A, MIR144, MIR3188, PRELID3B, ABT1, IFT56, LOC100270746, ELF3, JUNB, ALOX12, LOC100294362,
MVB12A, PTPN14, ZNF181, RPL29, POMC, PNN, LSR, TYRO3P, TMEM88, RIOX1, THOC6, FOXO3B, SNORD119, MIR3189, ZNF608, TPT1, PIM3, SNORD100, BTBD8, H2AC2P, HECTD3, MIR27A, MIR1248, SNORA65, ARL4C,
GADD45A, MIR3687-1

Gene set: H3K36me3_kidney epithelial cell_hg19_2
